Galloway-Mowat syndrome
Caenorhabditis elegans, Alliance of Genome Resources disease annotations

A syndrome that is characterized by developmental delay, progressive microcephaly, cerebral and cerebellar atrophy with extrapyramidal involvement, and optic atrophy.

Identifier: DOID:0080694
Synonyms: CAMOS; cerebellar ataxia with mental retardation, optic atrophy, and skin abnormalities; Galloway syndrome; GAMOS; microcephaly, hiatal hernia and nephrotic syndrome; microcephaly, hiatus hernia, and nephrotic syndrome
Parent terms: is a microcephaly; is a hiatus hernia; is a syndrome; is a nephrosis; is a primary cerebellar degeneration
Child terms with annotated genes: Galloway-Mowat syndrome 6 (1); Galloway-Mowat syndrome 7 (1); Galloway-Mowat syndrome 8 (1); Galloway-Mowat syndrome 10 (1); Galloway-Mowat syndrome 2 (1); Galloway-Mowat syndrome 3 (1); Galloway-Mowat syndrome 4 (1); Galloway-Mowat syndrome 5 (1)
Evidence codes: IEA electronic annotation

Associated genes (1):
- npp-15 (Nuclear pore complex protein 15): implicated via orthology, IEA based on nup133 (Dre)

Further genes annotated to more specific terms (7):
- npp-5 (Nuclear pore complex protein 5)
- wdr-4 (tRNA (guanine-N(7)-)-methyltransferase non-catalytic subunit)
- F52C12.6 (Protein kinase domain-containing protein;non-specific serine/threonine protein kinase)
- F59A2.5 (L antigen family member 3)
- Y71H2AM.1 (N(6)-L-threonylcarbamoyladenine synthase)
- W03F8.4 (EKC/KEOPS complex subunit TPRKB)
- Y48C3A.18 (Threonylcarbamoyl-AMP synthase)
